acute inflammatory response
Homo sapiens, Harmonizome dataset GO Biological Process Annotations 2023

Inflammation which comprises a rapid, short-lived, relatively uniform response to acute injury or antigenic challenge and is characterized by accumulations of fluid, plasma proteins, and granulocytic leukocytes. An acute inflammatory response occurs within a matter of minutes or hours, and either resolves within a few days or becomes a chronic inflammatory response. (Gene Ontology, GO_0002526)

Link: http://amigo.geneontology.org/amigo/term/GO_0002526
Set type: biological process
Association: gene-biological process associations from curated gene annotations
Measurement: association by literature curation

Genes (27):
IL22, MYLK3, ITIH4, AHSG, CTNNBIP1, HP, ANO6, ELANE, C2CD4B, SIGIRR, EHHADH, PLSCR1, APOL2, MBL2, CEBPB, IL6, C2CD4A, IL6R, TNFSF4, INS, APCS, NLRP6, HPR, CNTN1, CRP,
VNN1, CD6
